Organism: Homo sapiens
Source: Enrichr library PFOCR Pathways 2023
Set type: genes read from a pathway figure of a published paper
Resource: https://pfocr.wikipathways.org/

Genes (9):
BCL2, CCND1, CDK4, CDK6, ELK1, FOXP1, MYC, SIRT1, TP53

Set: PMC4039115 F5
Study: PMC4039115
